Organism: Homo sapiens
Source: miEAA, miRTarBase mature

microRNAs (1):
- hsa-miR-335-5p

microRNA set: PLA2G10
